# Macrophage, Brain, Brain cancer

Organism: Mus musculus
Source: CellMarker 2.0
Tissue: Brain
Condition: Brain cancer

Marker genes (2):
- Itga4 (integrin alpha 4): review (PMID 34539650)
- Ccr2 (C-C motif chemokine receptor 2): review (PMID 34539650)

Cell Ontology: CL:0000235
Papers: TAMs in Brain Metastasis: Molecular Signatures in Mouse and Man. Frontiers in immunology 2021 (PMID 34539650)
